Organism: Mus musculus
Source: Enrichr library Azimuth 2023
Set type: marker genes of a cell type
Resource: https://azimuth.hubmapconsortium.org/

Genes (9):
- Galntl6 (UDP-N-acetyl-alpha-D-galactosamine:polypeptide N-acetylgalactosaminyltransferase-like 6)
- Grin3a (glutamate receptor ionotropic, NMDA3A)
- Nxph1 (neurexophilin 1)
- Pdyn (prodynorphin)
- Rgs6 (regulator of G-protein signaling 6)
- Sst (somatostatin)
- Syt6 (synaptotagmin VI)
- Tox (thymocyte selection-associated high mobility group box)
- Ust (uronyl-2-sulfotransferase)

Set: Mouse Motor Cortex-cluster-Sst+ Hpse+ GABAergic Neuron
